MRPL4 (Saccharomyces cerevisiae): relations recorded in curated interaction databases

MRPL4 interacts with CCR4 (BioGRID) [PMID 29158339]; COX20 (BioGRID) [PMID 27550809]; MRM1 (IntAct) [PMID 16429126]; MRPL1 (IntAct) [PMID 16429126, 16554755]; MRPL10 (IntAct/BioGRID) [PMID 11805826, 16429126, 16554755, 24675956]; MRPL13 (IntAct/BioGRID) [PMID 16429126, 20404317, 24675956]; MRPL15 (IntAct) [PMID 16429126, 16554755, 24675956]; MRPL16 (IntAct/BioGRID) [PMID 11805826, 16429126, 24675956]; MRPL17 (IntAct) [PMID 16429126, 24675956]; MRPL19 (IntAct/BioGRID) [PMID 11805826, 16429126]; MRPL20 (IntAct) [PMID 16429126, 24675956]; MRPL22 (IntAct/BioGRID) [PMID 16429126, 20404317, 21670217, 24675956]; MRPL23 (IntAct) [PMID 16429126, 24675956]; MRPL24 (IntAct) [PMID 16429126, 24675956]; MRPL27 (IntAct/BioGRID) [PMID 16429126, 20404317, 21779004, 24675956]; MRPL28 (IntAct) [PMID 16429126, 24675956]; MRPL3 (IntAct) [PMID 16429126, 16554755, 24675956]; MRPL32 (IntAct) [PMID 24675956]; MRPL33 (IntAct) [PMID 24675956]; MRPL35 (IntAct) [PMID 16429126, 24675956]; MRPL36 (IntAct) [PMID 16429126, 24675956]; MRPL38 (IntAct) [PMID 24675956]; MRPL39 (IntAct) [PMID 16429126, 24675956]; MRPL40 (IntAct) [PMID 16554755, 21779004, 24675956]; MRPL44 (IntAct) [PMID 16429126].
MRPL4 interacts with MRPL49 (IntAct) [PMID 24675956]; MRPL50 (IntAct) [PMID 24675956]; MRPL51 (IntAct) [PMID 16429126, 24675956]; MRPL9 (IntAct/BioGRID) [PMID 11805826, 16429126, 16554755, 24675956]; ORC1 (BioGRID) [PMID 20595233]; SHQ1 (IntAct) [PMID 16429126]; UTP20 (IntAct) [PMID 16429126].
MRPL4 is in a complex with MRPL1 (IntAct) [PMID 14681455, 25609543, 28154081]; MRPL10 (IntAct) [PMID 14681455, 25609543, 28154081]; MRPL11 (IntAct) [PMID 14681455, 25609543, 28154081]; MRPL13 (IntAct) [PMID 14681455, 25609543, 28154081]; MRPL15 (IntAct) [PMID 14681455, 25609543, 28154081]; MRPL16 (IntAct) [PMID 14681455, 25609543, 28154081]; MRPL17 (IntAct) [PMID 14681455, 25609543, 28154081]; MRPL19 (IntAct) [PMID 14681455, 25609543, 28154081]; MRPL20 (IntAct) [PMID 14681455, 25609543, 28154081]; MRPL22 (IntAct) [PMID 14681455, 25609543, 28154081]; MRPL23 (IntAct) [PMID 14681455, 25609543, 28154081]; MRPL24 (IntAct) [PMID 14681455, 25609543, 28154081]; MRPL27 (IntAct) [PMID 14681455, 25609543, 28154081]; MRPL28 (IntAct) [PMID 14681455, 25609543, 28154081]; MRPL3 (IntAct) [PMID 14681455, 25609543, 28154081]; MRPL32 (IntAct) [PMID 14681455, 25609543, 28154081]; MRPL33 (IntAct) [PMID 14681455, 25609543, 28154081]; MRPL35 (IntAct) [PMID 14681455, 25609543, 28154081]; MRPL36 (IntAct) [PMID 14681455, 25609543, 28154081]; MRPL37 (IntAct) [PMID 14681455, 25609543, 28154081]; MRPL38 (IntAct) [PMID 14681455, 25609543, 28154081]; MRPL39 (IntAct) [PMID 14681455, 25609543, 28154081]; MRPL40 (IntAct) [PMID 14681455, 25609543, 28154081]; MRPL44 (IntAct) [PMID 14681455, 25609543, 28154081]; MRPL49 (IntAct) [PMID 14681455, 25609543, 28154081].
MRPL4 is in a complex with MRPL50 (IntAct) [PMID 14681455, 25609543, 28154081]; MRPL51 (IntAct) [PMID 14681455, 25609543, 28154081]; MRPL9 (IntAct) [PMID 14681455, 25609543, 28154081].